GO term: secretion of lysosomal enzymes
Species: Dictyostelium discoideum
Database: Gene Ontology annotations
Description: The controlled release of lysosomal enzymes by a cell.
Identifier: GO:0033299
Parent terms: is a protein secretion
Aspect: biological process
Evidence codes: IGI genetic interaction; IMP mutant phenotype

Genes annotated directly (5):
- phg1a (TM9 protein A): acts upstream of or within, IMP PMID:18178563
- DDB_G0292878 (hypothetical protein): acts upstream of or within, IMP PMID:23885127
- proA (profilin I): acts upstream of or within, IGI with proB PMID:11683394
- proB (profilin II): acts upstream of or within, IGI with proA PMID:11683394
- phg1b (TM9 protein B): acts upstream of or within, IMP PMID:18178563
